Organism: Homo sapiens
Source: Harmonizome dataset HMDB Metabolites of Enzymes
Set type: metabolite
Association: protein-metabolite associations by manual literature curation
Measurement: association by literature curation

Genes (42):
PEMT ATP8B4 PLA2G1B ATP10B NAPEPLD PLSCR3 ATP10A PLA2G12B PLA2G2F ATP11A CEPT1 ATP9A PLA2G4A ATP8B1 ATP11C ATP11B ATP8A2 PLSCR1 PLA2G5 PLSCR4 PLD2 PLA2G10 PLD1 SELENOI PLTP
ABHD4 PLD3 PLA2G4B PISD ATP8B2 PLD4 ATP8B3 ATP10D PLSCR5 PLA2G3 PEBP4 PEBP1 PLA2G6 PLSCR2 PLA2G2E PLA2G2D ATP8A1

Gene set: PE(20:4(8Z,11Z,14Z,17Z)/P-18:1(9Z))
Link: http://www.hmdb.ca/metabolites/HMDB09447
